triterpenoid biosynthetic process
Candidozyma auris, Gene Ontology annotations

The chemical reactions and pathways resulting in the formation of triterpenoid compounds, terpenoids with six isoprene units.

Identifier: GO:0016104
Synonyms: triterpenoid anabolism; triterpenoid biosynthesis; triterpenoid formation; triterpenoid synthesis
Parent terms: is a triterpenoid metabolic process; is a terpenoid biosynthetic process
Aspect: biological process
Evidence codes: IEA electronic annotation

Genes annotated directly (1):
- B9J08_005007: acts upstream of or within, IEA
